GOMF_DEOXYNUCLEOSIDE_PHOSPHATE_KINASE_ACTIVITY_ATP_AS_PHOSPHATE_DONOR
Mus musculus, MSigDB 2026.2.Mm, GO molecular function

deoxynucleoside phosphate kinase activity, ATP as phosphate donor

Exact source: GO:0047507

Members (8):
- Ak1 (adenylate kinase 1)
- Ak4 (adenylate kinase 4)
- Ak7 (adenylate kinase 7)
- Ak8 (adenylate kinase 8)
- Ak9 (adenylate kinase 9)
- Cmpk1 (cytidine/uridine monophosphate kinase 1)
- Cmpk2 (cytidine/uridine monophosphate kinase 2)
- Dtymk (deoxythymidylate kinase)
